peripheral nervous system neuron differentiation (GO:0048934)
Mus musculus, miEAA, GO Annotations indirect mature

microRNAs (3):
- mmu-miR-290a-5p
- mmu-miR-292a-5p
- mmu-miR-692
